Organism: Homo sapiens
Source: ChEA3 tissue library, circulatory
Content: genes co-expressed with the factor in samples of this tissue

Co-expressed genes (300):
VANGL2, C3, EFNB3, TNS3, ZFHX4, C1R, CFB, GATA6, NFIX, HEG1, GLIS3, BMPER, IL17RD, C1S, MN1, RP11-48O20.5, ZFPM2, CACNG7, CRMP1, PTGIS, CCDC80, SLC16A2, IL1R1, CTIF, CAP2,
ZCCHC24, CUX1, SIDT2, FRMPD4, MLC1, PCDHGA3, SH3RF2, AKR1C3, RP11-29H23.5, ANK1, C1RL, CACNA2D3, NIPA1, JAKMIP3, COL16A1, COL4A4, DENND2B, C1orf198, CFH, L3HYPDH, MSC, FAM168A, EVC, SNX33, PLPP1,
LGR4, PIM1, B4GALT1, GNA14, STARD5, GPRC5B, BCL9L, SSH1, PCDHB6, DACT1, STRADB, C6orf89, RAB7B, PKDREJ, ATOH8, PKNOX2, NT5C2, SDC3, CLCA2, TEAD1, TEAD3, ALAD, AC024937.6, BACE1, TRANK1,
MFAP5, LGALS3BP, MACROH2A2, MAPRE3, PCDHGB5, SLCO3A1, GATA4, DEPTOR, SEPTIN4, TMEM8B, AKR1B10, SIK3, MCU, TSHZ3, PRR16, OSMR, SERAC1, PACS1, UST, SALL2, STK38, PTGS1, PPFIBP2, DVL3, MRTFA,
VLDLR, KRT8P23, ARHGEF25, AMHR2, PID1, GPR176, SYNPO, INHA, ITM2B, ALDH1L2, PCDHGB2, PCDHGB1, AKR1C1, KCNJ9, CD14, SPEG, ZNF827, AEBP1, SEMA5A, MACIR, KLHL5, COL1A2, TAB3, ARNT, CACNG8,
CEBPD, KLHDC8A, LOXL1, NFE2, OR7E7P, PCDHGA2, CDK14, LHFPL6, TIMP2, AC138969.4, ATP13A3, RP11-1212A22.4, DNAH2, CTD-2126E3.5, EMILIN1, AP3S2, PCDHGA4, FOXJ2, LRP4, BMS1P3, RNASE4, C22orf46P, SUSD6, CEMIP, RECK,
ABCA9, CDH11, CD200, PTPN21, GLI2, CTB-16J4.1, CNTNAP1, ARNT2, RARRES2, METTL24, GSE1, GXYLT2, NFKBIZ, C1QTNF1, PLCL1, LAMA2, SHOX2, MCC, HERPUD1, PPIEL, ADD3, ASS1, TBC1D20, PDZPH1P, UNC5B,
EFEMP2, FGF11, NT5DC1, VDR, FTH1P15, TGFB2, HAND2, NCOA7, FUT8, PKDCC, ST3GAL1, ZHX3, COL1A1, SERPINE2, CYBRD1, ACOX2, MEX3B, PRKAB2, SLC2A9, NFYB, ADAMTS2, KCTD11, LIMA1, EDA2R, HEPH,
NATD1, ATP6V1B1, SLC41A1, CASTOR3P, KANSL3, FZD2, PTPRQ, LARP6, BCL3, TMTC2, GLIS2, GRAMD2B, DPYSL3, SMARCD3, ZBTB4, GOLGA8M, FAM8A1, ZKSCAN7, ORMDL3, CYB561A3, MYH10, LINC02881, CNOT6LP1, PCED1B, RUNX2,
RP11-822E23.6, RP11-438L7.3, PRRX1, TEF, MRAS, FZD7, PTGFRN, MXI1, BNC2, CALCOCO1, UBE2H, FNDC5, MBP, ARHGEF40, CLIP3, ALDH3B1, MMP2, ITM2C, NR3C1, KCTD21, KEL, SEZ6L2, PTK2B, BICC1, LMO7,
FMO6P, FSTL1, TPM1, SFRP4, FBLN1, ABHD4, ZNF275, ADORA2B, RAB31, SLC1A7, PCDHGA7, CDK20, ADAMTS12, FBLN5, PDE4A, DACT3, TAB2, FRS2, NFE2L2, FBXW8, NHS, HS2ST1, EPB41L1, PGA4, FN1,
DCAF5, ADAMTS10, PRKCI, PROS1, EPB41L2, NPIPA1, CREB3L1, SGCE, EBF3, TAGLN, CTBS, SH3PXD2A, YAP1, CDH10, MAML2, MTND2P26, APBB3, B3GNT9, BRSK1, MRPL9P1, SV2A, PLPP7, DNAI3, SIPA1L1, CALR4P

Transcription factor: ZHX2 (zinc fingers and homeoboxes 2)
